# PMC9330609-Table 1.docx-0-MAPK14 MAPK14

Organism: Homo sapiens
Source: Enrichr library Rummagene kinases
Set type: gene sets mined from supplementary tables of open-access papers
Resource: https://rummagene.com/

Genes (110):
SLC11A2 SIRT3 MIOX NOX4 KEAP1 SNX4 MAPK3 EGLN2 GOT1 GON4L ATG16L1 GCLC PRKAA2 CDKN2A AQP3 LPCAT3 ULK2 YY1AP1 RPTOR BECN1 BID CBS HSF1 PROM2 SLC38A1
AIFM2 ALOX15 TGFBR1 WIPI1 SREBF2 HIF1A ELAVL1 CHMP6 HILPDA MYB FTL TLR4 SLC1A5 LPIN1 HMGB1 PARK7 SAT1 RRM2 ANO6 SCD PIK3CA SOCS1 MAPK1 ALOX12 ZFP36
EPAS1 MAPK8 NFE2L2 AKR1C3 AKR1C4 SUV39H1 IDH1 P4HB DPP4 PLA2G6 BAP1 MAPK9 NT5DC2 TP53 ATM ATG5 GABARAPL2 HCAR1 ABCC1 ATG13 PRKAA1 CHMP5 IFNG GABARAPL1 FXN
PIR EGFR ATF4 MTDH FZD7 SNCA BCAT2 SLC16A1 WIPI2 TNFAIP3 SREBF1 GPX4 ACVR1B CAV1 PEBP1 AKR1C1 NCOA4 NR4A1 FTH1 SIRT1 ZEB1 MAP1LC3A CDO1 DAZAP1 GABARAPL3
HMOX1 ATF2 CHAC1 ACSL4 CDKN1A LAMP2 AKR1C2 GCH1 ATF3 AQP5

Study: PMC9330609
